Organism: Homo sapiens
Source: DISEASES (Jensen lab), knowledge channel; confidence from 1 to 5

Genes annotated directly (1):
- GALC (galactosylceramidase): confidence 5, MedlinePlus

Term: Krabbe disease
An autosomal recessive metabolic disorder caused by a deficiency of GALACTOSYLCERAMIDASE leading to intralysosomal accumulation of galactolipids such as GALACTOSYLCERAMIDES and PSYCHOSINE. It is characterized by demyelination associated with large multinucleated globoid cells, predominantly involving the white matter of the central nervous system. The loss of MYELIN disrupts normal conduction of nerve impulses.
Identifier: DOID:10587
Synonyms: beta galactocerebrosidase deficiency; classic globoid cell leukodystrophy; Diffuse Globoid Body Sclerosis; Early Onset Globoid Cell Leukodystrophy; galactocerebrosidase deficiencies; Galactocerebrosidase Deficiency
Parent terms: is a sphingolipidosis; is a Hereditary Central Nervous System Demyelinating Diseases
